Organism: Homo sapiens
Source: miEAA, NPInter mature

microRNAs (46):
- hsa-miR-466
- hsa-miR-30d-3p
- hsa-miR-591
- hsa-miR-7-2-3p
- hsa-miR-203a-3p
- hsa-miR-1271-5p
- hsa-miR-142-3p
- hsa-miR-3163
- hsa-miR-603
- hsa-miR-382-3p
- hsa-miR-300
- hsa-miR-1323
- hsa-miR-377-3p
- hsa-miR-224-3p
- hsa-miR-3144-3p
- hsa-miR-30e-3p
- hsa-miR-381-3p
- hsa-miR-3074-3p
- hsa-miR-7-1-3p
- hsa-miR-3128
- hsa-miR-489-3p
- hsa-miR-106a-3p
- hsa-miR-548p
- hsa-miR-200b-3p
- hsa-miR-329-3p
- hsa-miR-488-3p
- hsa-miR-30c-1-3p
- hsa-miR-30b-3p
- hsa-miR-337-3p
- hsa-miR-96-3p
- hsa-miR-3065-3p
- hsa-miR-1257
- hsa-miR-129-2-3p
- hsa-miR-362-3p
- hsa-miR-573
- hsa-miR-4282
- hsa-miR-522-3p
- hsa-miR-513a-3p
- hsa-miR-548o-3p
- hsa-miR-30a-3p
- hsa-miR-582-3p
- hsa-miR-200a-3p
- hsa-miR-561-3p
- hsa-miR-499a-3p
- hsa-miR-625-3p
- hsa-miR-182-3p

microRNA set: OTUD6B
